NR1D1 (nuclear receptor subfamily 1 group D member 1)
Homo sapiens, ChEA3 tissue library, adipose

Content: genes co-expressed with the factor in samples of this tissue

Co-expressed genes (300):
SP2, RBPMS2, STXBP1, ADGRL1, CAPN6, SLC48A1, RAB7A, ADCY1, KLHDC7B, RP11-309L24.6, PCDHAC2, MRNIP, TESK1, ZMIZ1, CRTC2, GAB2, TCF7L1, KCNQ4, ATN1, CAPNS1, EPB41L1, RNF44, NANOS1, SLC24A2, ADCYAP1R1,
PPP1R13B, MBD6, NCOA6, SYVN1, MAP2K7, DUSP7, STK40, ZNF384, MAPT, BHLHE41, GNG7, GNAO1, ZMIZ2, HNRNPUL1, MEF2D, PHF21A, ZNF362, CBFA2T3, GIT1, SH2D3C, PCDH1, DUSP8, HSPB6, SEMA5B, DLGAP4,
TMEM63C, RP11-302M6.4, RBPMS, ZHX2, NFYC, ERICH2, NRBP2, NFIC, PITPNM2, CAMTA2, CCDC92, WASF2, PHF12, FOXP4, DCLK2, MED15, F8A1, NUP214, SH3KBP1, RP11-325O24.5, SCAF4, MAPK3, SRRM2, MMEL1, RAMP2,
SCN4A, ZFP36L1, GSTM2, CIDEB, SERPING1, PLA2G2A, RET, IQSEC2, QRICH1, MTCYBP1, LHFPL6, APOD, AFF3, AKT2, EHD4, KCTD13, ATXN2, POM121C, ATXN2L, RNF214, R3HDM1, TMEM198B, FAM222B, MAML3, SEPTIN4,
GPATCH8, GPRC5B, SRRM1, COPS7B, RP11-231C14.4, EPHX1, NFIX, DCAF5, MYRFL, LUC7L, PPP1R3E, USHBP1, RTL8A, POM121, HOXA2, MYH14, TSPAN18, PCDHAC1, NMUR2, XRCC1, PATL1, TNFSF12, PPDPF, EHD2, FXYD6,
RP11-157G21.2, CYGB, JUP, DVL3, NSUN5P2, UNK, CDH23, THRA, RHBDD2, ESAM, RAD9A, RP11-89A16.1, LENG8, ACTMAP, BORCS8, GSK3A, LIMS2, CPNE2, PTP4A3, HECTD3, CD34, CTIF, TBX15, ATF5, ACE,
TMEM74B, GGA3, JAG2, CLK2, SCN4B, HSF4, DBP, ARHGAP17, NUPR1, TNS2, TENM4, CIART, OR8B2, SYNPO, PHF2, TAF4, HABP4, LINGO1, ZNF592, GATAD2B, DAB2IP, PDGFB, IL18BP, ROBO4, PTPN18,
SFSWAP, NBR2, CXCL14, ARK2C, CHTOP, FBXL7, SLC25A35, GSE1, NOVA2, TMIE, TRARG1, SSBP3, NPIPB3, DCAKD, LIPE, NRROS, ASPNAT, ARHGEF15, TEF, TCF7L2, ARAP3, SPRY4, GTPBP2, MLXIPL, PRKD2,
GIPC3, SCMH1, ADCY4, PHF1, GNAI2, RNASE8, MGLL, PCIF1, PLVAP, FLOT1, PCDH12, TLE3, GJA4, RP11-206L10.2, CNOT3, PPFIBP2, LMO2, ALS2CL, UCP2, TBC1D17, PEA15, PRR14, RUNX1T1, TMEM88, IQSEC1,
BRINP2, MAP4, RP11-144G6.13, GABBR1, EGFL8, ANGPTL2, POU6F1, RP11-551G24.2, NEIL1, MFAP4, HRC, HSPA12B, CPLX1, FAM193B, SRCAP, RASIP1, KAZN, PIGZ, CCM2L, CSNK2A2, ATAT1, TBC1D13, ZBTB4, PER1, RERE,
DYNC2I1, ZNF142, ADGRA2, BCAM, NHERF2, NOL4L, MTND5P33, USB1, MTCL2, KDM2A, LALBA, PML, TENT4A, GPR4, SF1, COL15A1, OR7E7P, PARP6, NRARP, PNPLA2, DLL1, SETD1B, SMG7, DOCK6, PRKACA,
ARID1A, CSTB, CZIB, SOX13, HPSE2, DENND4B, TRIM8, MATCAP1, TIE1, SCAMP2, SCARF1, FADS3, CTD-2369P2.12, SLIT1, PLA2G6, RPS2P44, PODN, TPSAB1, RPL31P61, AIMP1P1, FGFR2, GDPD5, CD209, TPSB2, RAB11B
